mRNA export from nucleus
Homo sapiens, Harmonizome dataset GO Biological Process Annotations 2023

The directed movement of mRNA from the nucleus to the cytoplasm. (Gene Ontology, GO_0006406)

Link: http://amigo.geneontology.org/amigo/term/GO_0006406
Set type: biological process
Association: gene-biological process associations from curated gene annotations
Measurement: association by literature curation

Genes (63):
- AGFG1 (ArfGAP with FG repeats 1)
- ALKBH5 (alkB homolog 5, RNA demethylase)
- ALYREF (Aly/REF export factor)
- CASC3 (CASC3 exon junction complex subunit)
- CHTOP (chromatin target of PRMT1)
- DDX19A (DEAD-box helicase 19A)
- DDX19B (DEAD-box helicase 19B)
- DDX25 (DEAD-box helicase 25)
- DDX39A (DExD-box helicase 39A)
- DDX39B (DExD-box helicase 39B)
- EIF4A3 (eukaryotic translation initiation factor 4A3)
- ENY2 (ENY2 transcription and export complex 2 subunit)
- FMR1 (fragile X messenger ribonucleoprotein 1)
- FYTTD1 (forty-two-three domain containing 1)
- GLE1 (GLE1 RNA export mediator)
- HHEX (hematopoietically expressed homeobox)
- HNRNPA2B1 (heterogeneous nuclear ribonucleoprotein A2/B1)
- IWS1 (interacts with SUPT6H, CTD assembly factor 1)
- MAGOH (mago homolog, exon junction complex subunit)
- MAGOHB (mago homolog B, exon junction complex subunit)
- MCM3AP (minichromosome maintenance complex component 3 associated protein)
- NCBP1 (nuclear cap binding protein subunit 1)
- NCBP2 (nuclear cap binding protein subunit 2)
- NCBP3 (nuclear cap binding subunit 3)
- NUP107 (nucleoporin 107)
- NUP133 (nucleoporin 133)
- NUP160 (nucleoporin 160)
- NUP214 (nucleoporin 214)
- NUP85 (nucleoporin 85)
- NUP88 (nucleoporin 88)
- NUP93 (nucleoporin 93)
- NXF1 (nuclear RNA export factor 1)
- NXF2 (nuclear RNA export factor 2)
- NXF3 (nuclear RNA export factor 3)
- NXF5 (nuclear RNA export factor 5)
- NXT1 (nuclear transport factor 2 like export factor 1)
- NXT2 (nuclear transport factor 2 like export factor 2)
- PABPN1 (poly(A) binding protein nuclear 1)
- PCID2 (PCI domain containing 2)
- POLDIP3 (DNA polymerase delta interacting protein 3)
- RAE1 (ribonucleic acid export 1)
- RBM15B (RNA binding motif protein 15B)
- RBM8A (RNA binding motif protein 8A)
- SARNP (SAP domain containing ribonucleoprotein)
- SMG1 (SMG1 nonsense mediated mRNA decay associated PI3K related kinase)
- SMG5 (SMG5 nonsense mediated mRNA decay factor)
- SMG6 (SMG6 nonsense mediated mRNA decay factor)
- SMG7 (SMG7 nonsense mediated mRNA decay factor)
- SRSF3 (serine and arginine rich splicing factor 3)
- THOC1 (THO complex subunit 1)
- THOC2 (THO complex subunit 2)
- THOC3 (THO complex subunit 3)
- THOC5 (THO complex subunit 5)
- THOC6 (THO complex subunit 6)
- THOC7 (THO complex subunit 7)
- TPR (translocated promoter region, nuclear basket protein)
- UPF1 (UPF1 RNA helicase and ATPase)
- UPF2 (UPF2 regulator of nonsense mediated mRNA decay)
- XPO1 (exportin 1)
- YTHDC1 (YTH N6-methyladenosine RNA binding protein C1)
- ZC3H11A (zinc finger CCCH-type containing 11A)
- ZC3H11B (zinc finger CCCH-type containing 11B)
- ZC3H11D (zinc finger CCCH-type containing 11D)
